Regulator: Nfatc2 (nuclear factor of activated T cells, cytoplasmic, calcineurin dependent 2)
Species: Mus musculus
Database: RegNetwork

Targets (238):
mmu-miR-208a-5p, mmu-miR-543-5p, Setd1b, Mir297c, Actl11, mmu-miR-217-5p, mmu-miR-670-3p, Cacna1c, mmu-miR-3104-5p, mmu-miR-654-5p, Safb, Fam181a, mmu-miR-7b-3p, mmu-miR-670-5p, mmu-miR-217-3p, Net1, mmu-let-7a-5p, Lifr, mmu-miR-1934-3p, Csrnp2, Lrrc7, Cxcr5, Snw1, Pcnx3, Prmt8,
Mir6238, Usp3, Ppm1d, Mir5114, Fgf12, mmu-miR-376b-3p, Or5h23, mmu-let-7b-3p, Mir1898, Pan3, Pcdhb15, Tom1, Araf, Slc4a11, Oscp1, mmu-miR-34b-3p, Pcdhb20, Uso1, Or5h26, Mir496b, Hook3, Chp1, Trappc4, mmu-miR-495-5p, Spmip7,
AY074887, Inhba, Mapk14, Ankmy2, mmu-miR-449c-5p, Plekhg3, mmu-miR-5624-5p, Bbs10, Slc75a1, mmu-miR-1b-5p, Tfg, mmu-miR-3107-3p, mmu-miR-495-3p, Nr2f2, mmu-let-7b-5p, Capn6, Ppp3cc, Olfr197, Hoxb5, Ccdc22, Id2, Pold2, Ino80b, Rnf113a2, Bahd1,
mmu-miR-3097-3p, Fap, Il2, Pou6f2, Armcx1, Ccn4, Capn11, mmu-miR-300-3p, Ppp3r1, Tead1, Chp2, Lrrc41, mmu-miR-3106-3p, Nr3c2, mmu-miR-376c-5p, Mir6369, Ppp3cb, Chd8, mmu-miR-216b-5p, Notch4, Mtmr4, Synpo2l, Mir5101, mmu-let-7a-2-3p, Hcrt,
Med24, Ddx3x, Foxb1, mmu-miR-30b-3p, mmu-miR-376a-5p, Tmem14c, mmu-miR-34b-5p, Ehbp1l1, Egln2, Pmch, mmu-miR-335-3p, mmu-let-7c-2-3p, mmu-miR-1934-5p, Slc26a7, mmu-miR-208a-3p, Gja5, Litaf, mmu-miR-1b-3p, mmu-miR-543-3p, Hoxa5, mmu-miR-3107-5p, mmu-miR-6537-3p, Abcf1, Or6c66, Mir1899,
mmu-miR-449a-3p, Arl6ip5, Fbxo2, Pcdhb16, mmu-miR-449b, Mir681, Fbxw7, mmu-miR-654-3p, Xrra1, Mir3963, BC030336, Csf2, Ifnb1, Cdh11, Ppp3ca, Zic4, mmu-miR-376a-3p, Mapk12, Mir706, 1700066N21Rik, Gpld1, Zeb2os, mmu-miR-216b-3p, Mir5123, Evl,
mmu-miR-449a-5p, Mapk10, Ppp1cb, Ppp3r2, mmu-miR-376c-3p, mmu-miR-666-3p, Fntb, mmu-miR-3471, Pcdh12, Slc25a21, mmu-miR-3104-3p, mmu-miR-3097-5p, mmu-miR-6537-5p, Tnfaip1, mmu-miR-5624-3p, Glrx5, Mir378b, Napg, Tnip2, mmu-miR-666-5p, Mir1949, Vim, Kcnk15, Capn2, Tnf,
Mir6379, Irf5, mmu-miR-300-5p, Mapk13, Runx2, Ptgds, mmu-miR-449c-3p, Tmco1, Psma8, Gsk3b, Zfp654, Satb1, mmu-miR-1186b, Mir5100, Mapk11, Tnfrsf1a, Mir1900, Vdac3, Ugt2a2, Cox7c, Smim3, Taf11, 4930413G21Rik, Mir466q, Ptgs2,
Foxp3, mmu-miR-667-5p, mmu-miR-376b-5p, Mir6341, Etv1, mmu-miR-335-5p, Mir6404, Mir5131, Il9, Mir6394, mmu-miR-34c-3p, mmu-miR-5621-5p, Fsip1, Ank1, 9630013A20Rik, Pcbp2, Scfd1, Gse1, Mapk8, mmu-miR-30b-5p, mmu-miR-34c-5p, Cry1, mmu-miR-667-3p, Cgref1, Hoxa2,
Rgs16, Mapk9, Heatr3, mmu-let-7c-5p, Evx1os, mmu-miR-5621-3p, Anp32a, mmu-miR-3106-5p, Or5m5, Hey1, Col16a1, mmu-miR-7b-5p, Il1rapl1
